Organism: Mus musculus
Source: Gene Ontology annotations
Aspect: biological process
Evidence codes: IBA biological aspect of ancestor; IEA electronic annotation; ISO sequence orthology

Genes annotated directly (2):
- Galr2 (galanin receptor 2): involved in, IBA; IEA; ISO
- Galr3 (galanin receptor 3): involved in, IBA; IEA

GO term: galanin-activated signaling pathway
The series of molecular signals generated as a consequence of the peptide neurotransmitter galanin binding to a cell surface receptor.
Identifier: GO:0090663
Synonyms: galanin-activated signalling pathway
Parent terms: is a neuropeptide signaling pathway
